positive regulation of defense response to oomycetes
Arabidopsis thaliana, Gene Ontology annotations

Any process that activates or increases the frequency, rate or extent of defense response to oomycetes.

Identifier: GO:1902290
Synonyms: up regulation of defense response to oomycetes; up-regulation of defense response to oomycetes; upregulation of defense response to oomycetes
Parent terms: is a positive regulation of response to biotic stimulus; is a positive regulation of defense response; is a positive regulation of response to external stimulus; is a regulation of defense response to oomycetes
Regulates: positively regulates defense response to oomycetes
Aspect: biological process
Evidence codes: IMP mutant phenotype

Genes annotated directly (12):
- IBS1 (Protein kinase superfamily protein): involved in, IMP PMID:15722464
- ACD6 (ankyrin repeat family protein): involved in, IMP PMID:20520716
- EDM2 (ENHANCED DOWNY MILDEW 2): involved in, IMP PMID:30407670
- EXO70B2 (exocyst subunit exo70 family protein B2): involved in, IMP PMID:23170036
- AT4G24970 (Histidine kinase-, DNA gyrase B-, and HSP90-like ATPase family protein): involved in, IMP PMID:27171361
- DMS11 (Histidine kinase-, DNA gyrase B-, and HSP90-like ATPase family protein): involved in, IMP PMID:27171361
- SAG101 (senescence-associated gene 101): involved in, IMP PMID:16040633
- AT5G50780 (Histidine kinase-, DNA gyrase B-, and HSP90-like ATPase family protein): involved in, IMP PMID:27171361
- PCC1 (pathogen and circadian controlled 1): involved in, IMP PMID:14614626; IMP PMID:23833195
- AT1G05970 (RNA-binding (RRM/RBD/RNP motifs) family protein): involved in, IMP PMID:30407670
- RLP51 (receptor like protein 51): involved in, IMP PMID:20841424
- RPH1 (resistance to phytophthora 1): involved in, IMP PMID:19170932
